GO term: regulation of cardiac muscle contraction by calcium ion signaling
Species: Drosophila melanogaster
Database: Gene Ontology annotations
Description: Any process that modulates the frequency, rate or extent of cardiac muscle contraction by changing the calcium ion signals that trigger contraction.
Identifier: GO:0010882
Synonyms: regulation of cardiac muscle contraction by calcium ion signalling
Parent terms: is a calcium-mediated signaling; is a regulation of cardiac muscle contraction
Child terms with annotated genes: regulation of cardiac muscle contraction by regulation of the release of sequestered calcium ion (1)
Aspect: biological process
Evidence codes: IMP mutant phenotype

Genes annotated directly (1):
- up (upheld): involved in, IMP PMID:32024695

Further genes annotated to more specific terms (1):
- Fkbp12 (FK506-binding protein 12kD)
